Organism: Danio rerio
Source: Alliance of Genome Resources disease annotations
Evidence codes: IEA electronic annotation

Associated genes (1):
- stat2 (signal transducer and activator of transcription 2): implicated via orthology, IEA based on STAT2 (Hsa)

Disease: Zika fever
A viral infectious disease that has material basis in Zika virus (Orthoflavivirus zikaense), which is transmitted by Aedes aegypti mosquitoes and targets neural progenitor cells and neuronal cells in all stages of maturity and has symptom fever, has symptom rash, has symptom headaches and has symptom joint pain.
Identifier: DOID:0060478
Synonyms: Zika virus disease; Zika virus infection
Parent terms: is a Flavivirus Infections; is a Arbovirus Infections
